rad21a (RAD21 cohesin complex component a)
Danio rerio, TFLink, small- and large-scale evidence

Targets (2195):
rps6ka1, dbnla, park7, tmem81, abtb3a, fbxo38, ube2na, si:dkey-28g23.6, acsl1a, ap5b1, atrip, afdna, arl15a, vezf1a, eif3ja, hmbsb, tyro3, rbfa, ldhd, mrps21, si:dkey-7i4.8, mstnb, pah, rangap1a, foxn3,
cited4b, lsm14aa, ipo7, tspan17, rnd3a, si:ch211-113a14.19, alg3, tk2, si:dkey-66i24.7, cotl1, si:ch211-259g3.4, cox17, cnot6a, klhl8, emc3, ndrg2, cep170b, rad50, cc2d1a, hyal2b, eef1db, srsf6a, ndufa1, cox7c, rpl30,
prkn, dpep2, linc.2154, slc23a1, paox1, rasal2, coa6, gpib, ube2g2, adck1, adamts2b, tmt1a.1, nbn, pla2g4aa, cwc22, napbb, mrps5, acbd5b, btbd7, rpgrip1l, igbp1, si:dkeyp-53e4.1, si:dkeyp-84f3.9, ulk4, adgrl4,
eif2s3, sdcbp, gata3, rpp21, castor2, limk2, tshr, cep63, fam234b, chd2, polg, klhl38b, dipk2ab, smad6b, helz, cep170ab, pde6d, mlh3, tmem220, taok3a, hoxc5a, cdk8, fam185a, hspa13, csrnp1b,
kif5c, si:ch73-22o12.1, itcha, nfic, gspt1l, slc35b4, znf385a, ipo13b, man1a2, mxb, si:dkey-10f21.4, fubp1, psmg2, fsd1, ftr12, ccnf, mrps33, serbp1a, psme1, eapp, traip, myo1b, plxna1a, si:ch211-288d18.1, znf1128,
nhsl1a, baz1b, si:dkey-154p10.3, unc50, trim66, ep300b, magt1, exd3, adamts15b, serinc2, fam49a, si:ch211-22i13.2, ddi2, mettl18, tfap2a, aida, sf3b2, cars1, si:dkey-86e18.1, cmbl, tex11, olfml2bb, chek1, ccdc59, bloc1s5,
clint1a, lrpap1, clmn, wrap73, tmed4, surf2, erich3, bmal1b, appl2, strn4, uqcc6, ciroz, mcm3ap, golim4b, rer1, cpox, sona, adcyap1r1a, rexo2, myl4, msrb1b, pik3ca, chd7, ndel1a, sh3bgrl2,
ufd1l, itpr1a, chd9, rps9, znf296, chchd6a, timm23a, meis2b, LOC101882355, LOC100535931, heatr3, krtcap2, lama1, lrrc40, ccdc97, fbxw2, rps18, cbll1, bace1, neu3.2, arhgef15b, traf2a, vps26a, arv1, uckl1b,
gtpbp6, lrrc56, si:dkey-7i4.21, gdap2, mafk, txnrd3, btg2, znf644a, fxn, zftraf1, irs2b, cdkn1a, hmgn1a, stk25b, gemin5, phf23b, si:ch73-289h5.5, bmpr1ab, capza1a, enpp7.2, decr2, arnt2, crtc2, ranbp10, pms2,
mavs, hmgn6, znf16l, erlec1, map2k6, b3gnt7l, dync2li1, rangap1b, mrpl20, slc35f4, ube2h, hdac11, med23, ift57, sub1b, xrra1, hspb1, ip6k2b, fam217bb, znf1023, tmem115, srsf7b, impact, skib, chrac1,
klhl24b, srsf11, srfa, unc5b, pag1, trappc8, slc39a7, arhgap33, si:ch211-255p10.3, mgat5, tmem109, rhoab, cdon, vps52, itga9, fmnl3, hic2, tsga10, iars2, znf1089, rpl35a, bet1, trim47, ascl1a, eed,
ncor1, fgfr1a, timm23b, peli1a, ndufs3, med31, tacr2, taf11, qdprb.1, tma16, f2rl1.1, srpk1b, znf576.1, arhgef10, stxbp2, ubap1la, mrpl42, dlx5a, si:ch211-135n15.2, armc5, brd8b, mapkbp1, tdg.1, rps3a, wdr59,
ccdc9b, fkbp2, ttll12, capns1b, vps13a, irf2b, itpr1b, cttnbp2nlb, ube2j1, ptpra, lamtor2, si:dkeyp-104h9.5, lrrc45, aebp2, miso1, hace1, rragd, ccdc157, drc10, ammecr1, fnip2, ubald1a, eif1ad, cstf2, edem2,
ube2nb, fhit, nckap5l, dnmt1, gucd1, aldh4a1, si:ch211-185a18.2, eef2a.1, il11ra, map2k7, stom, si:dkey-283j8.1, rnf11a, greb1, si:dkeyp-97e7.9, kctd12.2, rnf2, tmem70, fbxl14b, pdgfra, tmem63c, si:dkey-121a11.3, slc9a8, ncoa3, ldha,
pwp2h, tlcd2, fmn2b, znf980, usp40, ndufs7, cux2b, tjp1b, klhl20, gdpd2, hspa14, adgrv1, stag1b, spink2.1, slc39a9, ndufa12, gfi1b, fam149a, tbc1d19, zbtb35, lrrc51, ccdc117, rbm5, plekhm2, gpd1l,
ssbp4, mrpl22, ctsd, ndufab1b, pargl, vaspb, bicd2b, birc5b, eif4g3b, mrpl17, mybpha, klhl36, rbfox2, xpr1b, mcoln1b, ric8a, cnot4a, aox6, rdh14b, suds3, lrrc20, rerea, tspan3a, bach1a, dennd1a,
tardbpa, rbm11, bccip, rasal1b, jag2a, dtx2, rab2a, tmed5, armc3, eif4g3a, psma2a, gnai2a, kif26ab, mycn, cndp2, shisa3, prpf4ba, aif1l, si:ch73-196i15.5, rps3, ccpg1, mepceb, dhx57, ccdc126, tsg101a,
ero1a, hnrnpabb, LOC557217, prmt3, pou3f1, ppme1, phc1, nt5c2l1, foxg1b, si:ch211-212d10.2, LOC101886098, slc10a4, btbd16, arhgef37, cdh30, extl2, sdccag8, pygo2, pign, rab1ab, dpp6b, suclg1, trim59, prdm4, nabp1a,
gab1, adam10a, bloc1s1, she, nanp, peli2, LOC100537850, chst14, memo1, fbxo4, stk10, sap130b, s100b, mrtfab, nfyba, mybl2b, si:ch73-206d17.1, cisd1, btr29, igsf11, rps16, bambib, rbms1a, dtx3lb.2, ero1b,
dchs1b, si:ch211-11n16.2, kansl2, kctd12.1, mybl1, manf, prcp, adgrb1a, noc2l, arhgef12b, mgrn1a, fgfr1op2, alg11, med13a, tmsb4x, ttc14, slc26a5, rtn1a, eif4ba, txlnbb, LOC101883245, med30, zdhhc5a, mylipa, sympk,
rfx2, gpx1a, shroom2b, bnip1a, gtf2b, mtmr6, farp1, gpkow, cbr1l, coa5, si:ch211-171b20.3, slc41a2a, serpinh2, cwf19l2, cntln, tox4b, si:ch211-209a2.2, sesn1, decr1, mboat2a, tpma, cbx7b, ttll9, gdf6b, vps26b,
sacs, neu3.1, lpcat1, phactr4b, brf1a, fat3a, ca2, dmac2, rnaseh2b, ubqln4, rusc2, map4k6, sh3gl1b, acd, ubl7a, elf1, abcc10, orc2, polr2a, washc3, zfyve19, dact2, ier5, hnrnpca, nck1b,
med18, kng1, mrasb, slc19a1, ppp6c, slc48a1a, mov10a, mrps16, vps37d, si:ch211-223a21.4, m6pr, ptbp1b, disp3, si:dkey-7j14.6, tbc1d25, coq8ab, si:ch1073-357b18.4, napaa, rbm48, tusc3, rad51b, fignl2, psenen, adoa, setbp1,
tmod4, fto, slco5a1a, ttc27, tjp3, golgb1, dync1h1, prkcbb, cenpp, ihhb, nlrb5, pigk, adipor2, tmem106a, aak1b, slmapb, amer1, slx9, psmd8, ftr82, aldh18a1, lsm2, polr2c, ing3, fndc3bb,
prtga, hoxc6b, preb, si:dkey-65b13.1, rhoga, cep20, olfm1b, trabd, npc1, mast2, nudt12, dscc1, slc35b2, cog4, tusc2b, fem1b, tstd1, kmt2a, rpe, use1, bcor, btg3, coq5, tmco4, kcnh1a,
med22, marf1, si:dkey-184a18.5, ubap2b, nde1, ppp1r14bb, map2k1, si:dkey-20i10.7, h6pd, timm13, si:dkey-121j17.6, kif26aa, ppp3cb, cfap58, zgc:171727, iqck, trmo, arid3b, pstpip2, hpca, fhad1, nr2c2ap, rpl12, ahcyl2b, tex55,
LOC562542, psmd11a, uchl3, rgma, irf2bp1, tbc1d20, exoc8, pgap4, tafazzin, mmaa, map2k5, si:dkey-77f5.11, chsy1, katna1, ndufs2, abi3a, plbd1b, stard9, tmem150aa, borcs6, scoca, marveld2l, idh3b, fam50a, rnf216,
arcn1b, mgme1, sccpdhb, arhgef19, tfeb, efhc1, tmem218, stard8, ncaph2, tsr3, myo9bl, ip6k1, pgls, m1ap, tecpr1a, sh3bgrl, kif13ba, tm2d3, ndufa10, mre11a, lman2la, pvrl2l, gipc2, elmod3, top1mt,
gga3b, nkd3, hdac12, znf511, hmg20a, si:dkey-15h8.10, hadh, bard1, pik3c3, zbtb16b, si:dkey-33c12.12, gnptg, zmp:0000000529, myo5aa, pcdh10b, abcd3b, nat9, evla, agrn, inka1a, trpm5, qtgal, alkbh7, st13, phf21aa,
scarb1, atl3, tdh2, lap3, hnrnpl2, fam167ab, fhdc3, cpxm1b, nfrkb, ptprub, map3k22, pim1, zbtb11, nr3c1, pik3cb, psat1, hs6st2, si:ch211-152c2.3, chchd6b, trim67, ctnnb1, LOC100332191, mrps2, naa35, sox3,
bivm, hpf1, rad1, plppr4a, pam, si:ch211-161n3.4, kcna4, rab30, pigo, slc39a10, rbm39a, tpd52l1, itsn2b, tafa3b, LOC100149352, zmat2, proser3, dnajb13, xylt1, zdhhc3b, glcea, wdr81, drd3, men1, tmed9,
prrg3, rpain, grm8b, elk4, mhc1lca, tsc22d2, adob, birc2, cry2, pdss2, mpp7a, rad21b, pcyt1aa, chmp3, mcm4, phaf1, casp3a, nop9, ap2s1, tulp3, rhoua, hoxb5a, macroh2a2, si:dkey-7j22.2, neto1l,
smarcd3b, rbm7, pigt, vps35l, trim110, mmadhcb, dnaja2a, acot20, mepcea, tmco6, gphra, ccdc191, smc5, si:dkey-92i17.2, nfil3, fbxo40.2, kdm6al, buc2l, vps72b, mto1, tmem69, tmem184ba, tbc1d2b, si:dkey-60a16.1, bach2b,
phtf1, slc38a9, anks3, ccnjl, natd1, dnaja3b, deptor, znf1067, cpne4b, kcnj19a, ttc1, exoc4, runx1t1, efnb3b, mia2, nxn, ift22, dok2l, eif4ebp1, si:dkey-11c5.11, si:cabz01071909.2, foxa3, mims1b, lef1, ch25h,
dhx29, tpra1, wnt2, exosc10, eef1g, sec61a1b, mfn1b, cspp1b, asb11, agbl5, kat2a, lrrc47, arid1aa, stpg1, lin9, prkcdb, hif1al, plk3, depdc1, fam53b, csnk1a1, polr1g, sipa1l3, arl6ip1, utp11,
mtcl2, cox8a, irx2a, hddc2, cwc25, pudp, rab5b, chtf8, rapgef2b, slc67a2, adamts2a, zmat3, g2e3, arglu1a, gatad2ab, wdcp, si:dkeyp-104f11.6, psmc2, rpl23a, rhoq, chp2, tdg.2, tax1bp3, ccnd2a, prdx4,
cav1, uqcc4, stmn1b, slc35a1, znhit6, cnp4l, si:ch73-364h19.1, p3h2, cyb561d2, coro1b, shmt2, etv4, sf3a2, pxdn, znf971, hist1h4l, sfr1, stk25a, cnot11, znf692, praf2, socs7, ephb2b, cax2, iars1,
gtf2e2, specc1, sirt3, sept2, ccdc50b, pde11al, ahdc1, khdc4, vps50, rpusd1, mark4b, mycb, skilb, smyd2a, greb1l, thrab, grb2b, dstyk, elovl8b, nfatc3a, npm2a, kcmf1, mta2, tp73, samd13,
tssc4, ufsp2, lpcat3, zfr, dpf1, nos1apa, ralgapa2, dnajb12a, dnm1l, si:ch73-158p21.7, med10, mafaa, ndst3, pdpk1a, septin10, pdpn, aarsd1, fh, cep89, si:ch211-113a14.18, rrp15, cmc2, fhod3b, uba1, prkab1a,
vezt, gadd45aa, osgn1, si:ch211-15d5.11, rubcn, nkd2a, si:dkey-69o16.5, hemk2, lrrc34, faf1, slc25a27, asb6, ttc13, clcn7, nae1, chaf1a, eif4e3, noctb, ppp1r3ca, cep112, ccndbp1, maml3, cpeb1b, astn1, nlgn4xb,
slc30a5, smtnl2, btbd3a, cenpn, nr2f2, irf1b, vti1b, cnot4b, rab42b, rxfp3.3a1, stard3nl, cyp46a1.3, wdr27, cyth1b, kdelr2a, gatd3a, zp3.2, sephs3, mynn, pccb, ptpn23a, bmp7a, srpx2, pkdc, erh,
tjp1a, rin1b, cdkn1ca, lasp1, ankef1a, zfyve1, ndufa2, arhgap12a, arhgap44b, lipt1, dnajc5b, acad8, vmp1, si:dkey-7i4.15, tpi1b, copg2, per3, tpcn1, si:ch211-284k5.2, cfl1, rtn3, rwdd4, itga6l, pigu, ctr9,
flcn, esyt2a, hmox2a, frs2a, polr2g, mdga1, nsg2, znf653, ss18, tmem9, si:dkey-19a16.1, eif3ha, znf408, hacd3, psmd4b, rnft1, rnf212b, polr3h, zeb1b, arfrp1, fan1, plpp3, mat2b, kif25, csrnp2,
ercc1, nfxl1, nvl, nsun5, gpam, glyr1, hecw1b, nsfl1c, znf280d, rras2, umps, zgc:162936, dph5, lss, fdps, arpc5a, sacm1lb, snrpd3l, msh4, adgrl3.1, acbd5a, sorcs2, lrp10, ttyh3a, si:dkey-33c14.6,
mcts1, cep15, oat, cd81a, mtus2a, nudcd3, si:zfos-905g2.1, abt1, si:ch211-196l7.4, trappc3, carmil1, tcaim, ttl, rrbp1a, keap1b, arl4d, cldnd1a, rdh8a, adipor1a, dyrk1aa, uvssa, plcd1a, tsnax, numbl, samd9l,
crema, mical2b, add3a, tmem14ca, hic1, slc43a2a, znf438, pum3, otulinb, znf292b, si:dkey-77f5.4, sirt4, cxadr, cox5bb, dcbld1, dcaf17, cxxc1b, kdm2ba, nudcd1, prkcbp1l, trappc13, ehd2b, htt, si:ch211-196h24.1, gpalpp1,
mfn2, mgat4b, zdhhc8b, cops3, dnd1, them6, ube2t, rab11a, znf710a, arhgap42a, psme3ip1, rbl2, trub1, zbtb16a, caska, nedd8, eps15, mcm6, dido1, bcl9, smim20, pitrm1, pdcd10a, afmid, akr7a3,
bmper, si:dkey-79i2.4, tuft1b, ddx54, znf277, ilf2, cdc45, med27, gtf2f2b, nfybb, rcor2, nfx1, poli, si:zfos-128g4.2, ubr1, rbmx2, foxp1b, mipepa, psmd11b, ston2, grik1a, rnpc3, myorg, cnih1, mtpn,
fkbp8, ank3b, hp1bp3, max, ankmy2a, bbip1, -, fsta, cadm4, pik3r4, mdh1aa, rnf166, rft1, si:dkey-22h13.2, igdcc3, tsr1, arl16, shisal1a, gfm2, nmt1a, tcea2, atg101, eif3d, ssb, tmx3b,
si:dkeyp-34c12.1, syt11a, flad1, prkcsh, tbxas1, eif4g1a, snapc2, ulk1a, wdr3, si:ch211-98n17.5, traf7, dip2bb, opa1, ppp1r9ba, myl12.1, vwde, lrrfip1a, snrpd3, vrk1, si:dkey-76p14.2, tcp11l1, hsh2d, cttnbp2nla, zdhhc16a, gmpr2,
si:dkey-7i4.13, scaf11, ifrd2, rnf113a, slf1, ripk1l, ube2m, ptmaa, trir, eif4e1c, clocka, stag2b, faima, cited4a, fam217ba, pik3c2a, phb2b, spg7, znf687a, fkbp4, mtm1, col14a1a, ankrd45, cxcr3.3, ppp2r2d,
spink4, eef1a1b, mrps22, elovl8a, peds1a, plppr4b, znf1141, rrp7a, ndst1a, dao.1, pdcd2, cpap, ece1, neil1, smyd4, ndufs5, snx27b, prmt6, cript, ano9a, serhl, znf827, cyb561a3a, si:ch211-264f5.2, zdhhc12a,
ccdc22, tcn2, sec63, mtmr10, cdk19, snx5, tbcb, lmnb2, pkp4, angel2, dnal1, nfil3-3, pop1, usp25, caps2, stmn1a, mcm9, nfe2l1a, fbxw11a, lfng, septin6, si:ch211-210c8.6, snx30, fam120c, ogt.1,
pam16, ppp1r3db, b3galnt2, slc38a7, cpne2, vps26c, cep76, asb13a.1, rps6kb1a, hook1, cope, si:ch211-11k18.4, si:ch211-106k21.5, si:ch211-204c21.1, znf106a, stk38l, dpm2, rock2b, tmem209, si:dkeyp-74a11.1, thoc2, nup50, ppiab, cdc42bpab, arhgap17b,
mtmr8, mitfb, sntb1, rnaseh2a, ndufb6, nop10, rnf40, trmt2b, kif14, pcdh9, pik3r3b, llcp, eif3ba, plcd3b, cxcl12b, atp5f1d, furinb, sp100.4, tsnaxip1, enox2, mad1l1, fbxo22, rcc1l, arrb2b, fam193a,
rell2, si:dkey-73n8.3, psmd14, fgfrl1a, trpt1, cfap53, hyal1, setdb1a, rab1aa, ubald1b, fignl1, si:dkey-31j3.11, gpx1b, ano5b, si:dkey-83k24.5, adss2l, aaas, get1, septin12, wdr35, tnksb, ecd, si:dkey-182i3.9, mon1a, fermt2,
cacna1db, cpb2, btr07, hoxb5b, tsen15, cntnap2b, si:dkey-102m7.3, inhbb, agpat4, stx11b.1, hoxc10a, arsa, hip1, thap4, adra2a, eif2s2, nudt18, syde1, fbh1, has2, cmc1, tmem11, eif2ak1, stk39, itprid2,
irak1bp1, si:ch211-126j24.1, macc1, LOC562098, dock4b, psmb8a, camk2n1a, crtac1a, slc50a1, phb2a, dut, nmnat1-rbp7a, taf15, tubgcp2, xpo5, ftr79, si:ch73-280o22.2, dusp19b, med14, jarid2b, ccdc120a, ankrd24, myo18aa, ventx, nfat5b,
fam149b1, mocs1, adck2, fam49al, slbp2, nsmce4a, nsrp1, plekho1b, ergic2, xpnpep3, ncalda, eno3, cep70, cep126, rhogc, rnf145b, asap1b, si:ch211-161n3.3, cmasb, col6a2, sbno2b, ksr1b, mrps24, mad2l1bp, znf1011,
brms1la, wasla, dcun1d2a, nit2, rpl10, tomm7, rab9b, dexi, si:ch73-120g24.4, znf236, si:ch211-176l24.4, atf7ip, ovch1, med12, pole3, tsnare1, osbpl7, phf3, stmp1, rdh12l, celf3a, acp6, clockb, mafb, rab1bb,
gsk3ab, atg5, gse1b, dpf2, usp10, colgalt2a, wwc3, puraa, pex7, plk2b, supt3h, LOC797436, haus7, hfm1, gpr179, ngef, mrto4, si:dkey-27h10.2, rtf2, fam151b, inab, bmpr1aa, zdhhc16b, si:dkey-245f22.3, nxph2a,
rad21a, leo1, pnn, fgfr2, slc31a1, naif1, stau2, rab34b, znf710b, meis1a, waplb, si:cabz01021430.2, ddx23, cep170aa, fgfrl1b, wdr91, mtrex, npat, postnb, pard6b, abhd11, gid4, pde4dip, trioa, mars1,
mych, glulb, mob2b, si:ch211-222k6.2, lin37, tln2a, gripap1, spag7, znf609b, lrsam1, atp6v0ca, ppp2r5a, atrn, dynll1, znf638, fam221a, si:ch211-286b5.2, lpxn, cebpa, smcr8a, slc25a42, ube2al, ppp1cab, bcap31, ecsit,
yars1, nrxn3a, septin7a, polr2h, atic, znhit3, ercc2, ddx11, taf1b, eno1a, hmbox1a, eml3, foxo3b, rps13, kdsr, ogfod3, cfap144, ccnt2a, plxna3, faah, rgp1, si:dkey-31g6.4, kcnk1a, cntfr, si:dkey-178e17.3,
hnrnpa1b, ddx20, tfip11, fa2h, hells, si:dkey-28b4.8, znf423, nkiras1, mindy2, arhgef16, ifi27.8, e2f4, ptprua, lim2.3, elocb, rpp25l, vgll3, eif2ak3, med9, celsr2, znf598, cmtm8a, nucb1, rdh12, wnt4,
srrm2, nkx6-1, carm1, iftap, aplp1, dagla, actr2a, thraa, znf839, esd, si:ch211-51h9.6, cuedc1b, sash1a, ablim2, si:dkey-70p6.1, gle1, pald1b, asb13a.2, clec16a, imp4, st8sia1, slc25a46, nup153, csnk1g1, slc30a1a,
peli1b, pwwp2a, cfap119, mrpl23, znf1078, zgc:173709, rapgef1b, lyrm5a, slc35d1a, chmp6b, polr2m, sox9a, aste1b, josd2, acad9, zgc:173720, nxf1b, vcpip1, sp4, lsg1, ccdc85al, r3hdml, aurka, vasna, dhx33,
fbxo28, gramd1ba, znf1079, apodb, si:dkey-51d8.9, map9, phlpp1, gpc5a, stard5, setdb1b, chchd1, creb3l3l, LOC100536572, fbxl9, furina, custos, tapt1b, dis3l2, cbarpb, si:ch211-207d6.2, fastkd1, picalma, afap1, znf1047, c1qbp,
foxj3, dact3a, pofut3, cant1b, ptk7a, akip1, cfap206, golt1bb, aamp, ppp1r8a, bach2a, casc3, micu2, si:dkey-117m1.4, arrdc2, dctd, smim13, triap1, itgb1b.2, lzic, nceh1a, depdc7b, sox4a, tmem35a, arfip1,
prpsap2, arf6b, eaf2, rdh14a, chek2, neurl4, rhbdd1, camk2d1, wdr18, cstf1, ssbp3a, scamp4, ctnnd2b, galm, slc7a6os, si:cabz01054396.2, crebl2, ilk, wdr82, rps27.2, si:dkey-91m11.5, fgd6, mark2a, pofut4, nabp1b,
irf3, rpl7a, sh3bp5a, brms1lb, dusp8a, ociad1, sra1, bada, optn, nipsnap2, pex6, phldb2b, si:dkey-5i3.5, atox1, hexim1, hoxa5a, cep104, aplp2, cgnl1, dnajc19, cbx5, ttll7, tbc1d8b, nup43, mcf2lb,
smpd2b, septin15, ntn1a, llph, fosl2, cpsf2, macrod1, c1galt1c1, si:ch211-165g14.1, znf318, cdk17, rpl13, cbx1a, spc25, si:ch211-250g4.3, vps18, fam78aa, mbnl2, pxylp1, fgf6a, phax, ulk2, akirin2, amotl2a, olfml2a,
sulf2a, atad5a, ppox, tmem177, tbccd1, ppp5c, si:dkey-17o15.2, atg9a, nol8, rgcc, aadat, bzw1b, mettl3, dek, si:ch211-23l10.3, camk2g2, slc61a1, coa4, rbm25a, palm1a, zeb1a, invs, chkb, fbxl4, banf1,
vars1, sdhb, katnip, si:dkeyp-50b9.1, sugct, arhgap12b, alkbh1, sf3b3, amd1, npr2, uros, arl15b, zcrb1, espn, dgkzb, si:dkey-19e4.5, gbp2, ino80b, pm20d1.2, si:dkey-262g12.9, birc7, nmnat1, espl1, mms22l, kdf1b,
atg4a, ubc, hey2, frmd4ba, gfra1a, adgre5a, si:dkey-23a23.3, mef2ca, r3hcc1l, si:dkey-40g16.5, cep290, dhdds, psmb13a, ccnd1, ntn1b, foxj1b, dpm3, lhpp, rnf144ab, nifk, eloca, sgo2, rnf111, ildr1a, gins3,
lrrc28, mtmr1b, kmt2bb, bbln, coq8aa, fam171a2a, tmod2, zbtb43, plin1, gata2a, plekha1b, ehf, cdc26, pop7, si:ch211-152p11.4, nhsb, man2a2, jag2b, smim15, lmbrd2a, fgf19, pdk3a, cebpg, rpl15, erp44,
pigf, hcfc1a, acat1, ehmt2, edn1, prune1, atpaf2, disp1, txndc11, ppp1r9a, prkar1ab, fahd2a, iqgap2, ube2d4, adat1, si:dkey-261m9.6, ablim3, crebbpa, elp3, si:ch73-71d17.2, pfn2b, tox, ovca2, acot11a, cdk5r1b,
cops5, pgm2l1, pcbp2, ksr1a, dhrs13a.3, si:dkey-33c9.6, map10, hormad1, gprin3b, vipas39, hcn2b, slc18a3b, pphln1, pprc1, dnajb2, rnf212, pip5k1bb, iqgap3, si:ch211-264f5.6, slc25a18, znf76, si:ch211-71m22.3, ppcs, klhl24a, dvl1a,
scaf1, pemt, nsfb, si:ch73-345f18.3, klhl7, slc27a1a, map7d3, pcxa, relch, march5, snx9a, ipo8, plxna2, atp5mc3a, si:dkeyp-34f6.4, abcb6a, ptprea, selenot2, cdnf, si:dkeyp-44b5.5, rflna, asxl2, gpt2, rnf220a, blmh,
smarcc2, rbm15, cln6b, ccdc88c, coasy, dnmt3bb.3, tmem65, hyou1, ctu2, rnf144aa, gar1, pgrmc2, plxnb1a, si:dkey-94l16.4, bloc1s3, pym1, pard3ab, nr6a1b, acaa1, cept1b, chico, si:ch211-151m7.6, atp5po, nuak2, osbpl11,
lyrm9, ift81, LOC100330644, enc1, sp5b, rasa3, oaz2a, prpf31, gpn1, slc25a15a, zeb2a, uckl1a, si:ch211-13c6.2, grhpra, naa30, orc5, mvb12a, tmem63ba, camsap1a, smarcad1a, iqgap1, dazap1, naf1, amacr, pomgnt1,
znf1137, atf4a, snrnp70, plaa, gadd45bb, vps41, def6b, sf3b6, mfhas1, si:dkey-202c14.3, dnajc28, si:cabz01054394.6, zdhhc18a, hdac8, spag5, stx11b.2, si:ch211-201h21.5, ndufa3, si:ch73-57f22.2, rab11fip3, nom1, mpzl2b, tomm20b, si:dkey-82o10.4, atf6,
mtfr1l, pds5a, znf977, dus1l, rpl19, mpped1, b9d1, pgam5, slc31a2, mical3a, sfxn5b, stag1a, mat2al, pgrmc1, zbtb20, gba2, lrch1, flrt3, utp4, arhgap11a, agbl4, snai1a, rpl11, cdkn1ba, calcoco1a,
mrasa, eml2, hoxb8b, rpl31, znf526, mmp14b, ptp4a3b, ndufb2, si:dkey-29d8.3, yes1, pibf1, atp11c, ccdc85a, cckbra, zc4h2, bcl6ab, top3a, usf2, clu, znf1000, gna12a, oaz2b, tnfaip8l1, dctpp1, bcorl1,
kmt2ba, socs3a, si:dkey-11o1.6, acot14, ephb3a, si:dkey-149m13.5, pdcd4a, dcun1d5, ptenb, stard13a, tmem18, synrg, ephx1, strn3, tcp1, ift20, arrdc3a, ndst2a, nr1d2b, abca2, cercam, mxi1, si:dkey-262g12.12, ubl3b, tmem198ab,
prex1, hexd, mrpl51, plpbp, ankrd46a, capn2a, ubxn7, nol12, sptlc1, fndc1, pdia5, sec31b, nme9, bmpr2a, nod2, ehd1a, fnbp1l, celf1, mccc1, fibpb, naca, irf2a, unk, tor4ab, sub1a,
leng9, mark2b, trappc5, tmem150ab, suv39h1b, timm22, si:dkey-174i8.1, dusp23b, si:dkey-3h23.3, lrrc8ab, dvl3b, l3mbtl1b, si:ch211-67f13.8, prkar2aa, anapc7, hipk3a, sfxn3, shisa2a, sik1, guf1, nab2, cdc34b, ube2j2, tbc1d31, sf3a1,
polr1b, mpc2a, col12a1a, slirp, abcc5, amt, snx33, higd1a, dnaaf6, lnp1, myo18ab, pabpc1a, pet100, rbm41, evi5b, pus3, mapre1a, nop2, lta4h, znf1041
